Eosinophils
Homo sapiens, Enrichr library PhenGenI Association 2021

Set type: genes mapped to variants associated with a trait
Resource: https://www.ncbi.nlm.nih.gov/gap/phegeni

Genes (212):
ABAT, ABCA1, AGBL1, AKAP19, ALDH1B1, ANLN, ARL4C, ASB3, ATG12P1, ATXN1, B4GALT6, BACE1, BCL2, BCL6, BMP7, BUB1P1, C19orf38, C6orf118, CALCR, CARINH, CARM1, CDH11, CDH2, CHCHD3P1, CNN2P6,
CSMD1, CYCSP6, DAB1, DLGAP2, DNMT3B, DOCK2, EBF1, EEF1A1P27, EFCAB6, EGFEM1P, ELAC2, ELL2, ERC2, FAM149A, FECH, FLJ31662, FOXI2, FOXP1, FREM3, FRMD4A, GABRG3, GLIS3, GRIN2A, GTF3AP6, GYPE,
HLA-F, HLA-F-AS1, HMGN2P13, HNRNPA1L3, HNRNPA1P57, HS3ST3A1, HSPA8P10, IKZF2, IL33R, IL5, INSR, IQCJ-SCHIP1, IRF1, IRX5, IRX6, ITGB8, KCNA1, KCNA5, KCNA6, KCNAB2, KCND2, KCNQ3, KRT8P16, LCT, LEF1-AS1,
LINC00290, LINC00598, LINC00919, LINC01132, LINC01163, LINC01250, LINC01565, LINC02911, LINC02961, LOC101927414, LOC101927481, LOC101927762, LOC101927844, LOC101927874, LOC285638, LPP-AS2, LRATD1, LRATD2, MARK2P11, MEIS2, MGMT, MICB, MINDY1, MIR3662, MIR4431,
MIR4495, MIR4693, MIR4776-1, MIR548A1, MIR873, MPPED2, MTHFD1, MTND4P3, MYB, MYOM1, MYT1L-AS1, NBAS, NFATC1, NFIA, NKX2-5, NOTCH4, NTF3, ONECUT2, OR51A9P, OR51E1, P2RY1, PARM1, PCNX2, PDE11A, PDE9A,
PDGFD, PDK1P1, PGBD4P8, PHACTR2, PLCL1, POLR3KP2, POU5F1P6, PPIAP9, PRDM5, PRR16, PRUNE1, PTMAP6, PTPRD, QKI, RAB7A, RBFOX1, RBM18, RCHY1, REEP3, REG3G, RFPL4AP5, RNA5SP137, RNA5SP173, RNF214, RNU6-36P,
ROBO2, ROS1, RPL10AP5, RPL23AP44, RPL34P3, RPL3P9, RPN1, RPSAP34, RSL24D1P4, RUNX1-IT1, SACK1A, SAR1AP3, SATB1-AS1, SATB2, SCHIP1, SDK1, SETMAR, SFSWAP, SGCZ, SH2B3, SHB, SLC12A8, SLC22A5, SLC24A3, SLC8A1,
SLC9A4, SMARCA4, SMOC2, SNTG2, SOCS6, SORCS2, SPNS2, SPNS3, STAG3L4, STC2, STK38L, STMND1, STYK1, SUMF1, SYN3, TBX3, TENM3, THAP12P7, THBS2, THRAP3P1, TIAM1, TMED10P2, TNXB, TOX3, TRM-CAT1-1,
TRQ-CTG1-3, TSBP1, TTC27, TTC7A, UBA52P7, UBASH3A, UBE2WP1, ULK4, VGLL2, WDR36, WDR72, ZBTB25
